prephenate dehydratase activity
Candida albicans SC5314, Gene Ontology annotations

Catalysis of the reaction: prephenate = phenylpyruvate + H2O + CO2.

Identifier: GO:0004664
Parent terms: is a hydro-lyase activity
Aspect: molecular function
Evidence codes: IBA biological aspect of ancestor

Genes annotated directly (1):
- PHA2 (prephenate dehydratase): enables, IBA
